E2F7 (E2F transcription factor 7)
Homo sapiens, ChEA3 tissue library, lung

Content: genes co-expressed with the factor in samples of this tissue

Co-expressed genes (300):
DTL, UHRF1, CKAP2L, H2AX, MARCHF4, SPDL1, ORC1, CENPO, RUVBL1, TPX2, CDC25A, IPO4, KIFC1, DPP3, MELK, RACGAP1, TUBA1C, NCAPG2, CCNA2, NCAPG, PRKCSH, ESPL1, RAD54B, TTI1, ANLN,
RANGAP1, WDHD1, SMPD4, BUB1, BUB1B, PDCD11, KIF2C, PSMD2, LARS2, RAD18, TSLIG3A, FANCG, GTSE1, RAD54L, TUBB, IQGAP3, PLK4, HROB, EXO1, NUF2, PSRC1, ZWINT, CDCA5, CHAF1A, TUBG1,
ERCC6L, GOT2, INCENP, PCDHGC5, CDC45, GARS1, EMC1, NCAPH, MTHFD1, ELAC2, SRM, FAF2, HNRNPAB, NUSAP1, ABCF2, VARS1, MCM10, FOXM1, RFWD3, MSH6, LMNB2, POP1, CDC20, NT5E, DCLRE1B,
KPNA2, DNMT1, TICRR, NCAPD3, NUP188, MCM4, ERCC2, TTK, CDCA2, C11orf24, KNL1, NUCLEOLIN, ARHGAP11A, TYMS, KIF23, YKT6, AP1S1, ZFP69B, THOP1, IKBIP, KIF15, CEP55, ELK1, FBXO5, FANCA,
CDK2, RIN1, KNSTRN, RRM2, DEPDC1, SF3A2, CDCA8, LRRC59, LINC02693, PLK1, RGMB, RP11-381E24.1, VEGFC, ZMYND19, NUP205, SPAG5, PNPLA3, ATAD3A, ENTREP3, PRPS1, POC1A, SAE1, RNF121, TRAIP, PRC1,
NCAPD2, HARS1, NEMP1, KIF18B, DEPDC1B, DLGAP5, CHCHD3, MYBL2, DRAP1, UBE2T, TEDC2, TIMELESS, KIF4A, ARMC6, UCK2, RRS1, SGTA, CBX1, ALYREF, PKMYT1, DHX29, FEN1, STIL, TCF19, GPRIN1,
RRM1, FGD1, RGS4, PAICS, EIF5A, RFC5, NOC2L, NCDN, TCOF1, SUPT16H, MSH2, RRP1B, CKAP5, TMEM201, FJX1, NDOR1, BSG, ANAPC1, CDC25C, CTPS1, CEP170, SHCBP1, PPAN, DIAPH3, RGS20,
PUSL1, SIGMAR1, CLSPN, UBE3C, DBN1, POLR1A, SACK1D, POFUT1, DNAJC11, ASPM, CAD, SH3BP5L, PTBP1, ASF1B, XPO5, CIP2A, RPAP1, MAPKAP1, PES1, KLC2, TRIM37, CDCA3, NOL11, PSMC3IP, CCDC86,
PHF23, NTSR1, BRIP1, CCT3, CARM1, ZNF282, FANCI, CDK8, EZH2, GEMIN5, CKAP2, RAD51AP1, LARS1, KIF20A, IPO5, SLC16A1, DHFR, LIN9, MCM7, CSE1L, MYBBP1A, SMC2, NMT1, MRPL4, FANCB,
HMGA2, STT3A, CENPN, WRAP53, UBE2S, TSR1, NABP2, GBA1LP, SCAMP3, NPM1, KMT5A, HMMR, CCT2, EIF4A1, SMARCD1, TTC27, SEMA7A, KIRREL1, CDK1, PPAT, QSOX2, E2F1, GPR3, PSMD1, NDC1,
PDLIM7, POLA2, VIM, HJURP, CLTA, NCLN, ACTN1, KIF7, PRR11, FRMD6, DIRAS1, MCM2, ATAD2, PRIM1, POLQ, PFDN2, ZNHIT6, NONO, CCNB2, TROAP, KCNQ5, SLC39A9, RAVER1, SHC1, FOXD1,
HASPIN, VCP, MCM3, NGF, DVL2, CDC6, P3H3, DDIAS, ZNF112, FKBP10, FHOD3, PFN2, POLR3A, PTGES2, DUSP14, CENPE, TRIM28, SCRN1, DDX31, CCNF, GPR176, DBF4, SMG5, XRCC5, CCT4
